GTF2I (general transcription factor IIi)
Homo sapiens, TransmiR v3, ChIP-seq

Level 1: binding at a predicted promoter (248):
hsa-let-7a-1, hsa-let-7d, hsa-let-7e, hsa-let-7f-1, hsa-mir-10396a, hsa-mir-10396b, hsa-mir-10397, hsa-mir-10401, hsa-mir-10525, hsa-mir-10b, hsa-mir-1185-1, hsa-mir-1185-2, hsa-mir-12136, hsa-mir-1227, hsa-mir-1237, hsa-mir-1238, hsa-mir-1244-2, hsa-mir-125a, hsa-mir-127, hsa-mir-1271, hsa-mir-1279, hsa-mir-1283-2, hsa-mir-1289-1, hsa-mir-1290, hsa-mir-1294,
hsa-mir-1297, hsa-mir-1302-1, hsa-mir-1302-10, hsa-mir-1302-3, hsa-mir-130b, hsa-mir-1321, hsa-mir-133b, hsa-mir-134, hsa-mir-135a-1, hsa-mir-136, hsa-mir-138-2, hsa-mir-139, hsa-mir-141, hsa-mir-146b, hsa-mir-151a, hsa-mir-152, hsa-mir-154, hsa-mir-181c, hsa-mir-181d, hsa-mir-182, hsa-mir-1825, hsa-mir-183, hsa-mir-1909, hsa-mir-191, hsa-mir-196a-1,
hsa-mir-196a-2, hsa-mir-1976, hsa-mir-200c, hsa-mir-219a-1, hsa-mir-23a, hsa-mir-24-2, hsa-mir-26b, hsa-mir-27a, hsa-mir-28, hsa-mir-2861, hsa-mir-296, hsa-mir-298, hsa-mir-29a, hsa-mir-29b-1, hsa-mir-300, hsa-mir-301b, hsa-mir-302e, hsa-mir-3065, hsa-mir-3074, hsa-mir-3135a, hsa-mir-3180-1, hsa-mir-3181, hsa-mir-3183, hsa-mir-3188, hsa-mir-3190,
hsa-mir-3191, hsa-mir-320b-1, hsa-mir-320d-2, hsa-mir-323b, hsa-mir-328, hsa-mir-330, hsa-mir-33a, hsa-mir-33b, hsa-mir-345, hsa-mir-3529, hsa-mir-3605, hsa-mir-3648-1, hsa-mir-3648-2, hsa-mir-365b, hsa-mir-369, hsa-mir-370, hsa-mir-371a, hsa-mir-372, hsa-mir-373, hsa-mir-374c, hsa-mir-376a-1, hsa-mir-376a-2, hsa-mir-376b, hsa-mir-376c, hsa-mir-381,
hsa-mir-382, hsa-mir-3908, hsa-mir-3960, hsa-mir-409, hsa-mir-410, hsa-mir-412, hsa-mir-425, hsa-mir-4254, hsa-mir-4285, hsa-mir-4292, hsa-mir-4310, hsa-mir-432, hsa-mir-4429, hsa-mir-4487, hsa-mir-4492, hsa-mir-4496, hsa-mir-4497, hsa-mir-450a-1, hsa-mir-450a-2, hsa-mir-450b, hsa-mir-4519, hsa-mir-4644, hsa-mir-4669, hsa-mir-4672, hsa-mir-4695,
hsa-mir-4710, hsa-mir-4717, hsa-mir-4721, hsa-mir-4725, hsa-mir-4736, hsa-mir-4755, hsa-mir-4758, hsa-mir-4766, hsa-mir-4771-2, hsa-mir-4802, hsa-mir-483, hsa-mir-485, hsa-mir-486-1, hsa-mir-486-2, hsa-mir-487a, hsa-mir-487b, hsa-mir-493, hsa-mir-496, hsa-mir-506, hsa-mir-507, hsa-mir-5088, hsa-mir-513a-2, hsa-mir-516a-1, hsa-mir-516a-2, hsa-mir-517a,
hsa-mir-517c, hsa-mir-5186, hsa-mir-518a-2, hsa-mir-518b, hsa-mir-518c, hsa-mir-518f, hsa-mir-5194, hsa-mir-519a-1, hsa-mir-519a-2, hsa-mir-520b, hsa-mir-520c, hsa-mir-520h, hsa-mir-521-1, hsa-mir-522, hsa-mir-523, hsa-mir-524, hsa-mir-525, hsa-mir-526a-1, hsa-mir-527, hsa-mir-539, hsa-mir-541, hsa-mir-542, hsa-mir-544a, hsa-mir-548a-2, hsa-mir-548a-3,
hsa-mir-548aw, hsa-mir-548f-4, hsa-mir-548h-1, hsa-mir-548i-1, hsa-mir-548i-2, hsa-mir-548i-3, hsa-mir-548i-4, hsa-mir-548s, hsa-mir-550a-2, hsa-mir-550b-1, hsa-mir-550b-2, hsa-mir-557, hsa-mir-564, hsa-mir-584, hsa-mir-587, hsa-mir-599, hsa-mir-602, hsa-mir-6089-1, hsa-mir-616, hsa-mir-623, hsa-mir-631, hsa-mir-632, hsa-mir-639, hsa-mir-642a, hsa-mir-645,
hsa-mir-6504, hsa-mir-651, hsa-mir-6511a-1, hsa-mir-654, hsa-mir-655, hsa-mir-656, hsa-mir-659, hsa-mir-661, hsa-mir-663a, hsa-mir-664a, hsa-mir-668, hsa-mir-6722, hsa-mir-6724-1, hsa-mir-6724-2, hsa-mir-6724-3, hsa-mir-6724-4, hsa-mir-6731, hsa-mir-6734, hsa-mir-6737, hsa-mir-675, hsa-mir-6753, hsa-mir-6765, hsa-mir-6770-1, hsa-mir-6777, hsa-mir-6784,
hsa-mir-6789, hsa-mir-6790, hsa-mir-6801, hsa-mir-6813, hsa-mir-6854, hsa-mir-6859-2, hsa-mir-6866, hsa-mir-6879, hsa-mir-6885, hsa-mir-7106, hsa-mir-7108, hsa-mir-7844, hsa-mir-7854, hsa-mir-8055, hsa-mir-8065, hsa-mir-8078, hsa-mir-8085, hsa-mir-8089, hsa-mir-875, hsa-mir-889, hsa-mir-9-1, hsa-mir-96, hsa-mir-99b

Level 2: binding at a promoter supported by high-throughput data (27):
hsa-mir-1181, hsa-mir-150, hsa-mir-184, hsa-mir-199a-2, hsa-mir-202, hsa-mir-214, hsa-mir-26a-2, hsa-mir-3173, hsa-mir-3193, hsa-mir-3620, hsa-mir-371b, hsa-mir-4485, hsa-mir-4685, hsa-mir-4701, hsa-mir-484, hsa-mir-492, hsa-mir-548j, hsa-mir-5682, hsa-mir-600, hsa-mir-612, hsa-mir-6506, hsa-mir-658, hsa-mir-6745, hsa-mir-6838, hsa-mir-6859-3,
hsa-mir-6886, hsa-mir-762
